GO term: S-methylmethionine cycle
Species: Escherichia coli K-12
Database: Gene Ontology annotations
Description: A cyclic series of interconversions involving S-methyl-L-methionine, S-adenosyl-L-homocysteine, S-adenosyl-L-methionine, L-homocysteine, and L-methionine. Converts the methionine group of adenosylmethionine back to free methionine, and may serve regulate the cellular adenosylmethionine level.
Identifier: GO:0033528
Parent terms: is a S-methylmethionine metabolic process
Aspect: biological process
Evidence codes: IBA biological aspect of ancestor

Genes annotated directly (1):
- mmuM (homocysteine S-methyltransferase): involved in, IBA
